Phenotype: Hyaline membranes
Species: Homo sapiens
Database: Human Phenotype Ontology gene annotations
Description: Hyaline membranes are homogeneous eosinophilic material composed of cellular debris, plasma proteins, and surfactant plastered against alveolar ducts and alveolar walls. The hyaline membranes are deposited along the walls of the alveoli, where gas exchange typically occurs, thereby making gas exchange difficult.
Identifier: HP:0033363
Parent terms: is a Abnormal pulmonary alveolar system morphology

Genes with this phenotype in their diseases (1):
- GUF1 (GTP binding elongation factor GUF1): developmental and epileptic encephalopathy, 40 (OMIM:617065, 2/3)
